Organism: Mus musculus
Source: miEAA, miRWalk Organs mature

microRNAs (9):
- mmu-miR-29c-3p
- mmu-miR-217-5p
- mmu-miR-216a-5p
- mmu-miR-298-5p
- mmu-miR-122-5p
- mmu-miR-215-5p
- mmu-miR-93-5p
- mmu-miR-194-5p
- mmu-miR-192-5p

microRNA set: Kidney
